Post Polio syndrome
Homo sapiens, Enrichr library Rare Diseases AutoRIF ARCHS4 Predictions

Set type: genes associated with a disease
Resource: https://amp.pharm.mssm.edu/geneshot/

Genes (200):
NIPAL4, C1QA, SIGLEC9, SPI1, SLAMF7, SIGLEC1, CAPG, TOM1, XXBAC-BPG116M5.17, TMBIM1, LILRB2, LGALS9, SIRPA, NFKBIE, OGFR, C1QC, LILRB5, EHBP1L1, ZNF710, MAN2B1, TPCN1, GNS, PNPLA6, RNF19B, GM2A,
ZC3H12A, TNFSF13, H6PD, TICAM1, TRIM25, TRAF1, FOSL2, NINJ1, CFB, PKD2L1, LILRB4, CH507-9B2.1, TLR2, ICAM1, TMEM51, EMILIN2, CD163, AP5B1, TYROBP, FLVCR2, FUCA1, IRF5, ARAP1, ACP5, TBC1D2B,
ARHGEF11, FTL, CD4, TNFRSF1B, SELENOP, RNASE1, PFKFB3, IFI30, TNFRSF1A, ELF4, TGOLN2, EHD1, IL27, WDR81, PTPN1, MAPKAPK2, SLC43A2, NUCB1, METRNL, C3AR1, CREG1, CD86, MOB3C, CD40, ADAP2,
AMPD3, UNC93B1, TCIRG1, LACTB, GRINA, PILRA, MMP19, ACP2, IL13RA1, IER3, CCRL2, RASSF4, IFNGR2, SDS, ARHGAP31, SLCO2B1, C2, CCR5, RAB5C, LILRB1, NCF2, STX11, HK3, MMP9, NR1H3,
APOC1, CD274, SQOR, TPP1, VSIG4, CYBA, LAP3, TYMP, LHFPL2, ARHGEF2, FOLR2, SPSB1, SBNO2, MPEG1, NPL, TNFAIP2, GPR84, VASP, PLEKHO1, CCR1, SPHK1, HMOX1, CD14, DRAM1, GRN,
HLA-DMB, RAB7B, HLA-DRB1, IL1RN, FCGR2B, ANXA11, LGMN, CTSZ, PLEKHO2, MS4A4A, ADA2, PLD3, GNAI2, PLAUR, CMKLR1, HEXB, PSAP, THEMIS2, HCK, TNFRSF14, TNIP1, CTSH, CTSD, PIK3AP1, CYP27A1,
CTSS, MYO9B, CYBB, C5AR1, BCL3, PLEKHM2, FCGRT, IL10RA, CHMP4B, OSCAR, SLC15A3, ADORA2A, CTSB, CTSA, SLC2A6, KCNQ1, PIK3R5, GAA, FCER1G, SRC, ENG, ARHGEF10L, ABCD1, TRIP10, CD68,
RAB20, LAPTM5, SLC49A3, NFKB2, FPR3, RAB35, ACSL1, STAB1, LAMP1, TMEM127, CXCL16, FURIN, MGAT1, GRAMD1A, MVP, CEBPB, RELB, PRKCD, CSF1R, DHX58, GAK, NPC2, RAPGEF1, CTSL, SLC7A7
